neuronal stem cell population maintenance
Rattus norvegicus, Gene Ontology annotations

Any process in by an organism or tissue maintains a population of neuronal stem cells.

Identifier: GO:0097150
Parent terms: is a stem cell population maintenance
Aspect: biological process
Evidence codes: IDA direct assay; IEA electronic annotation; IGI genetic interaction; IMP mutant phenotype; ISO sequence orthology; ISS sequence or structural similarity

Genes annotated directly (10):
- Hes1 (hes family bHLH transcription factor 1): involved in, IDA PMID:11399758; IEA; ISO
- Hes5 (hes family bHLH transcription factor 5): involved in, IDA PMID:11399758; IEA; ISO
- Jag1 (jagged canonical Notch ligand 1): involved in, ISO
- Mapk8 (mitogen-activated protein kinase 8): acts upstream of or within, IGI with UniProtKB:Q5M9F2 PMID:24388750; IMP PMID:24388750
- Mmp24 (matrix metallopeptidase 24): involved in, ISS; IEA; ISO
- Notch1 (notch receptor 1): involved in, IEA; ISO
- Potec (POTE ankyrin domain family, member C): involved in, IEA
- Prox1 (prospero homeobox 1): involved in, IEA; ISO
- Sox2 (SRY-box transcription factor 2): involved in, ISO
- Srrt (serrate, RNA effector molecule): involved in, ISO

Genes annotated directly: acts upstream of or within, ISO (14):
- Fancd2 (FA complementation group D2)
- Wdr47 (WD repeat domain 47)
- Aspm (assembly factor for spindle microtubules)
- Sct (secretin)
- Ss18 (SS18 subunit of BAF chromatin remodeling complex)
- Fancc (FA complementation group C)
- Pcm1 (pericentriolar material 1)
- Pofut3 (protein O-fucosyltransferase 3)
- Igf2bp1 (insulin-like growth factor 2 mRNA binding protein 1)
- Foxo1 (forkhead box O1)
- Hook3 (hook microtubule-tethering protein 3)
- Prrx1 (paired related homeobox 1)
- Mcph1 (microcephalin 1)
- Foxo3 (forkhead box O3)

Genes annotated directly: involved in, ISS; ISO (4):
Cdh2, Dll1, Rest, Yme1l1
